Organism: Homo sapiens
Source: Harmonizome dataset GO Molecular Function Annotations 2023
Set type: molecular function
Association: gene-molecular function associations from curated gene annotations
Measurement: association by literature curation

Genes (7):
- MAN2A2 (mannosidase alpha class 2A member 2)
- MANEA (mannosidase endo-alpha)
- MAN2B1 (mannosidase alpha class 2B member 1)
- MANEAL (mannosidase endo-alpha like)
- MAN2A1 (mannosidase alpha class 2A member 1)
- MAN2B2 (mannosidase alpha class 2B member 2)
- MAN2C1 (mannosidase alpha class 2C member 1)

Gene list: alpha-mannosidase activity
Catalysis of the hydrolysis of terminal, non-reducing alpha-D-mannose residues in alpha-D-mannosides. (Gene Ontology, GO_0004559)
Link: http://amigo.geneontology.org/amigo/term/GO:0004559
